Organism: Homo sapiens
Source: Enrichr library lncHUB lncRNA Co-Expression
Set type: genes whose expression correlates most with the named gene across public RNA-seq samples
Resource: https://amp.pharm.mssm.edu/lnchub/

Genes (100):
- KIF11 (kinesin family member 11)
- POC1A (POC1 centriolar protein A)
- STT3B (STT3 oligosaccharyltransferase complex catalytic subunit B)
- TDP1 (tyrosyl-DNA phosphodiesterase 1)
- MELK (maternal embryonic leucine zipper kinase)
- PLK1 (polo like kinase 1)
- C9orf43 (chromosome 9 open reading frame 43)
- RUMY4 (RUMY family member 4)
- PLK4 (polo like kinase 4)
- LMNB1 (lamin B1)
- MTFR2 (mitochondrial fission regulator 2)
- C9orf40 (chromosome 9 open reading frame 40)
- MAD2L1 (mitotic arrest deficient 2 like 1)
- OIP5 (Opa interacting protein 5)
- SASS6 (SAS-6 centriolar assembly protein)
- MCM6 (minichromosome maintenance complex component 6)
- NDC1 (NDC1 transmembrane nucleoporin)
- CLSPN (claspin)
- OXSM (3-oxoacyl-ACP synthase, mitochondrial)
- RFT1 (RFT1 glycolipid translocator homolog)
- RUMY1 (regulator of UNG2 and MKLN1 interacting yippee protein 1)
- ZW10 (zw10 kinetochore protein)
- NEK2 (NIMA related kinase 2)
- SGO1 (shugoshin 1)
- PCNA (proliferating cell nuclear antigen)
- SKA3 (spindle and kinetochore associated complex subunit 3)
- DCAF1 (DDB1 and CUL4 associated factor 1)
- ESCO2 (establishment of sister chromatid cohesion N-acetyltransferase 2)
- CCNB2 (cyclin B2)
- SUV39H2 (SUV39H2 histone lysine methyltransferase)
- KIF18A (kinesin family member 18A)
- BUB1 (BUB1 mitotic checkpoint serine/threonine kinase)
- HASPIN (histone H3 associated protein kinase)
- CCNA2 (cyclin A2)
- CHCHD4 (coiled-coil-helix-coiled-coil-helix domain containing 4)
- CCNB1 (cyclin B1)
- STIL (STIL centriolar assembly protein)
- LHFPL5 (LHFPL tetraspan subfamily member 5)
- PDSS1 (decaprenyl diphosphate synthase subunit 1)
- PDE12 (phosphodiesterase 12)
- DDX20 (DEAD-box helicase 20)
- PRIM1 (DNA primase subunit 1)
- SNRNP40 (small nuclear ribonucleoprotein U5 subunit 40)
- FANCB (FA complementation group B)
- WDR76 (WD repeat domain 76)
- PBK (PDZ binding kinase)
- NGLY1 (N-glycanase 1)
- C4orf46 (chromosome 4 open reading frame 46)
- ZNF35 (zinc finger protein 35)
- TRAIP (TRAF interacting protein)
- LIN9 (lin-9 DREAM MuvB core complex component)
- SMARCC1 (SWI/SNF related BAF chromatin remodeling complex subunit C1)
- CENPL (centromere protein L)
- NCAPG (non-SMC condensin I complex subunit G)
- LRR1 (leucine rich repeat protein 1)
- CCDC138 (coiled-coil domain containing 138)
- CHEK1 (checkpoint kinase 1)
- SKA1 (spindle and kinetochore associated complex subunit 1)
- URB2 (URB2 ribosome biogenesis homolog)
- RUMY2 (RUMY family member 2)
- SHQ1 (SHQ1, H/ACA ribonucleoprotein assembly factor)
- KIF20B (kinesin family member 20B)
- CENPK (centromere protein K)
- KIF4A (kinesin family member 4A)
- FANCD2 (FA complementation group D2)
- UBP1 (upstream binding protein 1)
- HTD2 (hydroxyacyl-thioester dehydratase type 2)
- ARHGAP11A (Rho GTPase activating protein 11A)
- DEPDC1 (DEP domain containing 1)
- NCAPH (non-SMC condensin I complex subunit H)
- FBXO5 (F-box protein 5)
- CNOT10 (CCR4-NOT transcription complex subunit 10)
- KIF15 (kinesin family member 15)
- ZNF619 (zinc finger protein 619)
- DSCC1 (DNA replication and sister chromatid cohesion 1)
- CDKN3 (cyclin dependent kinase inhibitor 3)
- MRPL37 (mitochondrial ribosomal protein L37)
- CENPI (centromere protein I)
- NME6 (NME/NM23 nucleoside diphosphate kinase 6)
- CDC25C (cell division cycle 25C)
- RFC3 (replication factor C subunit 3)
- HMMR (hyaluronan mediated motility receptor)
- LSM3 (LSM3 homolog, U6 small nuclear RNA and mRNA degradation associated)
- RAD18 (RAD18 E3 ubiquitin protein ligase)
- PARPBP (PARP1 binding protein)
- MCM10 (minichromosome maintenance 10 replication initiation factor)
- THUMPD3 (THUMP domain 3 tRNA guanosine methyltransferase)
- DYNC1LI1 (dynein cytoplasmic 1 light intermediate chain 1)
- DHFR (dihydrofolate reductase)
- SPC25 (SPC25 component of NDC80 kinetochore complex)
- POLE2 (DNA polymerase epsilon 2, accessory subunit)
- MARS2 (methionyl-tRNA synthetase 2, mitochondrial)
- CDC25A (cell division cycle 25A)
- NCBP1 (nuclear cap binding protein subunit 1)
- FANCD2OS (FANCD2 opposite strand)
- RACGAP1 (Rac GTPase activating protein 1)
- GART (phosphoribosylglycinamide formyltransferase, phosphoribosylglycinamide synthetase, phosphoribosylaminoimidazole synthetase)
- SGO2 (shugoshin 2)
- TTK (TTK protein kinase)
- VRK1 (VRK serine/threonine kinase 1)

Set: CNOT10-AS1
